F-box domain binding
Bos taurus, Gene Ontology annotations

Binding to an F-box domain of a protein.

Identifier: GO:1990444
Parent terms: is a protein domain specific binding
Aspect: molecular function
Evidence codes: IEA electronic annotation

Genes annotated directly (1):
- STYX (serine/threonine/tyrosine interacting protein): enables, IEA
